Organism: Homo sapiens
Source: DoRothEA, low-confidence levels D and E
Confidence scale: A (highest, curated) to E (lowest, predicted from motifs or co-expression)

Confidence E, positive mode of regulation (389):
AASS ABCA5 ABHD18 ADNP2 AFF4 AGO3 AKAP10 ANAPC11 ANGEL2 ANKHD1 ANKLE2 ANKRD12 ANKRD13C ANKRD28 ARID2 ARID4A ARID4B ARK2N ASB3 ATF2 ATG12 ATG2B ATOSA ATRX ATXN3
ATXN7 AVL9 BAZ2A BCLAF1 BIN3 BLOC1S6 BOLA3 BRAF BRWD1 BTAF1 C1orf52 C9orf72 CACUL1 CAPN7 CBFB CCAR1 CCDC174 CCDC66 CCNB1IP1 CCNT1 CCNT2 CCSAP CENPC CEP57 CEP95
CFLAR CHD1 CHD2 CNOT2 CNOT6L CNOT9 COG3 CRBN CREBZF CTDSPL2 CWC25 CWF19L1 CYLD DCAF16 DCAF5 DCAF8 DCP1A DCP2 DCUN1D2 DDHD1 DDI2 DENND4A DENND6A DIS3 DMTF1
DNAJB14 DONSON EDEM1 ELF2 ELK4 EMSY EPB41L5 EPM2AIP1 ERO1B ERVK3-1 FAM199X FAM221A FBXL20 FBXO3 FCHO2 FEM1B FGD4 FMR1 FNBP4 FOXJ3 FYRD1 GAN GAPVD1 GATAD2B GGNBP2
GPATCH2L GPATCH8 GXYLT1 HAUS6 HNRNPA3 HNRNPH1 HNRNPH3 HSF2 HYCC2 IKZF5 IST1 ITSN2 JMY KANSL1L KAT8 KCTD3 KDM5A KDM6A KDM7A KHDC4 KLHL24 KLHL28 KMT2A KMT2E KRABD5
LIN7C LMAN1 LRCH3 LRIG2 LSM8 LUC7L3 MAML1 MAP3K2 MAP3K7 MAP4K5 MAPK8 MARCHF6 MATR3 MAVS MBD4 MBTD1 MDM2 MDM4 MECP2 MED13L MED28 MON1A MON2 MOSMO MTPAP
MTR MYSM1 N4BP2L1 N4BP2L2 NAA16 NAPB NCOA3 NDUFA8 NDUFB3 NEMF NFIB NFX1 NIPBL NKTR NPAT NPHP3 NSD3 NSRP1 NUB1 NUP153 NUP43 NUP58 ODR4 OGA OSBP
OTUD7B PAPOLG PCF11 PHC3 PHF12 PHF20L1 PHF3 PHF8 PHIP PIGA PIK3C2A PIKFYVE POU2F1 PPIG PPIL4 PPM1B PPP3R1 PPP4R3A PPP6R3 PRDM2 PRDX2 PRP4K PRPF38A PRRC2C PSMD5
PSME4 PTAR1 PURB RAB21 RAB2B RALGAPA1 RAPGEF6 RASA2 RB1CC1 RBAK RBBP6 RBM25 RBM26 RBM27 RBM33 RBM39 RBMS3 RBSN RC3H1 RC3H2 RCOR3 RFX3 RIC1 RICTOR RIF1
RIOK3 RLF RLIM RMP64 RNF114 RNF168 RNF19A RNMT RORA RPAIN RPS6KB1 RSBN1 RSBN1L RSRC2 RUBCN RUFY2 RUFY3 S100PBP SAMD8 SAR1A SCAF11 SCAF4 SEC22B SEC61A2 SECISBP2
SENP2 SENP5 SENP6 SETD5 SETX SFMBT1 SLC30A7 SLC33A1 SMAD4 SMAD5 SMARCB1 SMC5 SMCHD1 SMN1 SMURF2 SNIP1 SNX13 SPATA6 SRRM1 SRSF11 SRSF4 SS18 SS18L1 SUDS3 SYCE2
TACC1 TADA3 TAPT1 TARDBP TBC1D15 TBC1D23 TBP TENT2 TEX10 THOC2 TLK2 TMED4 TMEM161B TMF1 TNKS TNKS2 TNRC6B TPP2 TRAPPC2 TRAPPC6B TSLIG2 TSNAX TSR3 TUT4 TXLNG
TYW5 U2AF1 UBE2V1 UBE2W UBR2 UBR5 UBXN7 UFM1 UQCRQ USP15 USP47 USP49 USPL1 VAMP4 VPS54 WASHC4 WDR19 WDR26 WDR33 WDR75 WHAMM XRN1 YOD1 YTHDC1 ZBTB25
ZBTB44 ZBTB5 ZBTB8A ZC3H7A ZCCHC2 ZCCHC7 ZCCHC8 ZDBF2 ZFC3H1 ZKSCAN8 ZMYM2 ZMYM5 ZNF12 ZNF121 ZNF136 ZNF141 ZNF160 ZNF197 ZNF207 ZNF224 ZNF230 ZNF254 ZNF256 ZNF26 ZNF264
ZNF274 ZNF292 ZNF326 ZNF343 ZNF347 ZNF37A ZNF383 ZNF394 ZNF397 ZNF432 ZNF439 ZNF44 ZNF451 ZNF461 ZNF483 ZNF506 ZNF507 ZNF516 ZNF529 ZNF548 ZNF562 ZNF567 ZNF595 ZNF621 ZNF627
ZNF639 ZNF654 ZNF655 ZNF7 ZNF708 ZNF721 ZNF766 ZNF8 ZNF800 ZNF808 ZNF836 ZNF841 ZNF850 ZRANB2

Transcription factor: ZNF791 (zinc finger protein 791)
